Organism: Canis lupus familiaris
Source: Gene Ontology annotations
Aspect: molecular function
Evidence codes: IEA electronic annotation

Genes annotated directly (3):
- SLC12A3 (solute carrier family 12 member 3): enables, IEA
- SLC6A1 (solute carrier family 6 member 1): enables, IEA
- SLC6A2 (solute carrier family 6 member 2): enables, IEA

Further genes annotated to more specific terms (12):
- SLC12A1 (solute carrier family 12 member 1)
- SLC12A2 (solute carrier family 12 member 2)
- SLC18A1 (solute carrier family 18 member A1)
- SLC18A2 (solute carrier family 18 member A2)
- SLC6A11 (solute carrier family 6 member 11)
- SLC6A12 (solute carrier family 6 member 12)
- SLC6A13 (solute carrier family 6 member 13)
- SLC6A18 (solute carrier family 6 member 18)
- SLC6A3 (solute carrier family 6 member 3)
- SLC6A4 (solute carrier family 6 member 4)
- SLC6A6 (solute carrier family 6 member 6)
- SLC6A8 (solute carrier family 6 member 8)

GO term: sodium:chloride symporter activity
Enables the transfer of a solute or solutes from one side of a membrane to the other according to the reaction: Na+(out) + Cl-(out) = Na+(in) + Cl-(in).
Identifier: GO:0015378
Parent terms: is a monoatomic anion:sodium symporter activity; is a chloride:monoatomic cation symporter activity
Child terms with annotated genes: dopamine:sodium symporter activity (2); gamma-aminobutyric acid:sodium:chloride symporter activity (6); norepinephrine:sodium symporter activity (1); serotonin:sodium:chloride symporter activity (3); sodium:potassium:chloride symporter activity (3); glycine betaine:sodium:chloride symporter activity (1); neutral L-amino acid:sodium:chloride symporter activity (1)
